Organism: Caenorhabditis elegans
Source: WormEnrichr library RNAi Phenotypes WormBase 2018
Set type: genes associated with a phenotype

Genes (1605):
pbs-1, prp-19, rsp-2, snu-66, rps-26, ptr-2, dcn-1, tars-1, C43E11.9, F31C3.6, Y48E1B.3, npp-8, rpl-36, rps-20, deps-1, pmlr-1, nduf-6, prx-14, tag-335, C24H12.4, vps-28, pars-1, htp-3, col-35, sams-3,
fau-1, his-6, C48B6.2, vha-1, rps-14, col-155, C32D5.10, his-65, rpl-13A, chtb-1, ubc-1, rab-10, ceh-43, gogo-1, C36B1.14, sptf-3, F21D5.4, F21H12.3, mrpl-35, rps-19, penr-1, his-62, cct-3, prx-12, ZK1128.3,
ssl-1, mrps-27, elo-5, snr-4, dnj-21, pmk-2, exos-7, his-44, let-754, rsp-3, anc-1, snpc-4, mig-1, skr-17, ZK512.2, swd-2.2, nol-16, rpc-1, snr-7, F37A4.6, prx-5, knl-2, lido-11, pbo-1, K12C11.6,
F10D11.6, vha-8, dyn-1, srpa-72, znf-593, kbp-1, mrps-30, eif-2Bdelta, cdk-9, rml-1, ceh-86, ero-1, prp-38, sart-3, egl-18, T28D6.6, csn-4, prp-40, lin-40, K12C11.1, aka-1, F08G2.8, mut-7, rbm-25, mdt-11,
dpy-17, cfim-1, cogc-2, B0464.6, ulp-2, ZK1248.11, his-4, sdhb-1, cogc-1, psf-2, rpn-11, ant-1.3, ast-1, ZC196.8, use-1, his-10, clec-1, smk-1, gmpr-1, sams-5, daf-12, smap-1, pigb-1, C47E8.11, nduc-2,
rskn-2, pqn-59, prx-19, ints-6, mec-7, rpl-18A, T19B10.2, lsy-22, utp-11, lrr-1, D2030.2, col-48, fum-1, hlh-13, pigv-1, mrpl-24, tbx-2, H35B03.2, F27C1.4, mrps-18.C, byn-1, rpl-34, ham-3, his-48, F13E6.2,
toe-1, rps-3A, glel-1, T20B12.3, arp-11, ctps-1, rpl-18, ppk-1, cdc-6, mua-6, atp-2, F29A7.6, arch-1, tbx-8, gop-3, nbs-1, R13A1.10, his-20, rps-2, tat-4, unc-108, copd-1, denn-4, aex-5, lido-10,
act-2, plrg-1, lpd-3, ptc-2, trr-1, vha-3, pbrm-1, nuo-3, calu-1, Y47G6A.9, let-526, ifd-2, rpoa-2, Y54E10BR.2, K01G5.10, T05H4.4, Y92H12A.5, pals-26, vha-15, C27F2.10, nspb-2, C08A9.3, cct-7, tct-1, attf-3,
sox-2, rbmx-2, snr-5, his-28, vhl-1, smn-1, his-47, him-10, spot-1, nspb-4, tbcd-1, ZC581.9, swsn-1, dld-1, tin-9.2, F21D5.5, rpl-32, R11D1.13, orc-1, ntl-2.1, mlt-3, lsy-2, wdr-12, cyb-2.1, lron-9,
C23G10.2, vps-37, F25H2.4, tpxl-1, Y51H7C.41, spg-7, F23F1.5, Y52B11A.10, clpf-1, hrde-1, Y49F6B.2, T09A5.5, unc-120, C08F8.2, pph-2, sdz-24, imb-2, vps-16, rpl-35A, mvk-1, Y38E10A.24, R07E5.7, bcs-1, hhat-2, bop-1,
cyk-1, ccf-1, T01H3.2, F54D1.6, C37H5.5, Y71H2AM.20, ned-8, E02H1.1, C15A11.2, mml-1, isw-1, prp-17, skr-10, let-92, Y42H9AR.4, E03H4.8, F53F4.11, W06E11.1, nol-10, cpz-1, kars-1, cpn-3, hsp-16.11, aars-2, C18A3.3,
B0464.9, R07E5.19, rbm-34, ben-1, rsp-8, mrpl-11, fkb-6, aos-1, rha-2, unc-59, lpd-5, ekl-7, mtch-1, rpl-23A.1, ech-1.2, Y102A5C.2, his-5, asns-1, nmy-1, ahcy-1, wdr-46, syf-3, ddx-17, ppcd-1, sam-4,
apm-1, xrn-2, mus-81, gpd-1, nfyc-1, eat-6, pro-2, coh-1, bus-24, mdt-22, prpf-4, stl-1, pph-7, hda-2, nol-56, cab-1, duox-2, dyci-1, pdi-6, sqt-3, mlt-8, snu-13, swsn-7, dad-1, lpl-1,
rps-7, cdc-42, ash-2, F49E11.7, F32D1.3, his-26, nono-1, elo-6, mtr-4, pat-9, hsp-3, tre-1, col-157, C50F4.12, his-40, his-66, rike-1, R144.3, nmy-2, hinf-1, npl-4.1, pry-1, vps-32.1, rpb-8, his-72,
lonp-1, pap-1, acs-1, mai-1, F32H2.6, tbb-1, pha-4, cyl-1, lgg-1, rps-15A, Y79H2A.3, ndua-2, ngp-1, cgh-1, his-27, K12H4.3, T25G3.3, hgrs-1, cki-1, C06E4.6, rab-11.1, snr-3, cyd-1, nst-1, vps-26,
his-31, tsp-15, cel-1, eif-3.G, rps-21, pptr-2, czw-1, hsp-4, tba-1, chd-3, bcas-2, vps-41, mccc-2, ins-17, mlst-8, nssp-7, hmg-3, mrpl-1, C37C3.18, F27C1.3, dhhc-6, vha-2, ribo-1, trd-1, mma-1,
tfg-1, pabp-2, cdc-48.2, T28D9.4, mrps-18B, mua-3, chtl-1, wdr-20, F55F8.3, R05D3.8, ogdh-1, mesp-1, clpp-1, let-381, wht-3, pxl-1, C03D6.1, his-25, C10G11.1, F39G3.5, cyb-1, C34C12.8, Y41D4B.4, cytb-5.2, hcp-6,
ints-2, npp-3, bed-3, sars-2, C18E3.3, F57B9.3, nduf-9, nspb-5, Y10G11A.1, arx-3, cdc-5L, vha-19, his-45, rpl-7, vha-9, let-611, rpl-17, daf-16, erm-1, C50F4.4, snr-6, eat-4, his-18, larp-1, rps-9,
R10D12.10, T07A9.14, ech-6, rab-18, let-767, timm-17B.2, lron-2, Y95B8A.4, eif-2gamma, nol-58, did-2, F45G2.8, W04D2.4, ppfr-4, xrn-1, frg-1, gas-1, lpd-6, syf-2, rpl-36A, F21D5.6, mog-5, his-59, acn-1, syx-18,
B0280.9, apb-1, apc-10, cyc-2.1, cox-5B, mrpl-22, eef-1A.1, clec-171, C05C8.7, hsr-9, gyg-1, spc-1, mdt-18, mlc-1, src-2, mrps-12, eat-3, his-33, tpst-1, dpy-27, Y95D11A.1, mnp-1, unc-54, uaf-2, his-49,
mog-4, C56A3.8, hasp-2, snpc-3.4, T02H6.11, perm-3, F57G9.7, abce-1, oxa-1, cars-1, end-1, lin-13, rpl-30, apr-1, glp-4, R04B5.1, hmgr-1, mlc-2, mppe-1, R02F2.7, npp-13, Y87G2A.1, gls-1, noah-1, ant-1.1,
pph-4.1, mrpl-37, act-4, vps-24, eif-2Bepsilon, Y54E10BL.1, col-93, exoc-8, dhc-1, cpf-1, mom-5, col-92, mrpl-49, vha-6, F29B9.11, his-29, kin-10, let-363, his-22, gfat-2, emc-6, npp-7, daf-22, Y39E4B.10, rrsr-1,
eif-6, T20B12.7, rpt-6, smz-2, vep-1, nath-10, ran-1, aco-2, sel-8, tbx-9, dtmk-1, his-53, his-56, lsm-1, ptr-25, mek-2, ftt-2, sgt-1, ccdc-55, T22H9.1, ndus-8, grh-1, xpd-1, ceh-6, sec-6,
dhhc-8, hbl-1, elpc-2, W05H7.2, rbm-22, W10G11.19, uba-2, popl-1, htz-1, eif-3.E, Y57G11C.1147, syx-5, inf-1, set-33, gon-14, algn-2, riok-1, ads-1, dars-1, nhx-2, pcyt-1, B0511.19, ykt-6, agef-1, ddx-46,
cox-6B, prp-6, nhr-2, his-58, nhr-40, cdk-12, col-94, Y22D7AL.9, sec-24.1, hpl-1, pfd-6, eif-1, sbp-1, vps-20, mct-6, vha-16, mrpl-40, hpo-39, swsn-2.2, rars-1, gfm-1, bud-31, timm-17B.1, vha-17, rab-5,
K08D12.3, ZK856.19, mrpl-15, his-67, krr-1, adt-2, mrps-6, mfap-1, K03B4.1, spt-5, rps-24, Y82E9BR.3, his-7, tomm-22, gen-1, mac-1, tag-297, C50E10.2, vha-11, sec-10, emb-8, daf-9, let-502, cct-6, skr-2,
ostb-1, wsp-1, rpoa-12, pas-1, swsn-6, lgc-54, mpk-1, sna-2, yju-2, epi-1, ubh-4, R04F11.2, pqn-27, his-51, F01G4.6, F42C5.9, snpc-1.1, W05F2.3, dao-5, dxbp-1, fnta-1, apd-3, rsr-2, C36E6.2, ssb-1,
ZK1127.4, str-81, mel-26, pbs-6, tgs-1, skr-7, spcs-1, Y56A3A.28, Y92H12BL.1, Y73B3A.18, egl-26, tomm-40, nars-1, his-17, pod-2, ddx-10, npp-21, adr-1, npp-10, epc-1, iffb-1, F33D11.10, pan-1, dcaf-13, his-61,
laf-1, leo-1, fipr-1, his-9, ndub-11, dvc-1, C47E8.4, chtb-2, rsa-1, tomm-20, mrpl-10, Y57E12AL.6, ostd-1, aipr-1, cls-3, hda-1, B0250.7, nkb-1, Y71F9AL.12, dpm-1, ubc-9, his-35, taf-4, rpn-9, his-13,
sacm-1L, rpl-37.1, his-1, cdgs-1, F30A10.9, adk-1, lin-35, pas-4, mlt-9, tppp-1, arx-4, emb-9, vhp-1, mdh-2, ncbp-2, dsh-2, ced-10, F56F11.4, mrpl-23, ZK512.11, lpd-9, T28D6.5, cpar-1, lelo-4, spin-2,
mag-1, egg-4, ant-1.4, nuo-5, gsox-1, sca-1, his-50, gei-17, C16A3.5, eef-1B.1, dnsn-1, iff-2, mrpl-51, hpo-18, mrps-22, hsp-1, K12H4.5, dpy-23, cts-1, atp-1, ubq-2, tsfm-1, his-14, pept-1, nuo-4,
mrpl-18, sys-1, aptf-3, erfa-1, hsp-110, rpl-15, tiar-1, sld-2, F58F12.1, wbp-11, D1046.2, rpl-23, him-1, myo-2, xpo-2, cpsf-1, F30A10.13, apm-3, usp-50, rnp-7, cct-4, utp-20, gars-1, szy-20, syd-9,
nsf-1, ZC434.4, smc-4, Y57G11C.31, W05F2.4, ctsa-2, atp-3, pdcd-2, F15A4.10, spp-5, dars-2, ceh-27, bud-13, ndub-10, par-6, Y75B8A.7, lido-14, hsp-16.49, ula-1, iscu-1, rnr-1, kin-2, spo-11, M57.2, arp-1,
let-2, F42A8.1, klp-19, rpb-12, his-32, vps-4, Y65B4A.2, nuo-6, snr-2, wars-1, elt-2, apb-3, cyp-42A1, gip-2, teg-4, F49C12.12, nrf-5, ndub-6, his-60, cin-4, his-19, T14B4.3, kbp-4, rpl-11.2, npp-1,
mdf-2, rpb-11, mrpl-32, capg-1, osm-11, mdt-10, iars-1, nlp-48, hsp-16.2, div-1, duo-1, ZK1127.5, C01B4.6, rpl-3, sec-20, daf-31, mcm-4, lias-1, tkt-1, srg-69, ruvb-1, hars-1, csn-5, dab-1, ears-2,
pnk-1, sfa-1, rbm-7, lsm-7, F25H5.10, eftu-2, scc-1, rplp-0, crb-1, dph-1, exos-9, vha-13, tom-1, cap-1, npp-12, B0511.6, oig-3, cdc-37, cua-1, F35G12.5, F38A5.22, dss-1, exos-3, prx-13, ard-1,
rps-8, pole-2, dsh-1, eef-2, cap-2, mep-1, gpa-17, mrps-9, nduf-11, rps-15, M04F3.2, E04F6.4, rps-13, cyn-12, cul-1, E02H1.6, F29B9.5, ifa-1, natc-1, rps-11, sars-1, sex-1, F30A10.2, nap-1, D2024.5,
cest-27, ints-8, icln-1, gro-1, C16C10.1, gldi-1, sft-4, eif-3.F, rpn-1, tln-1, mig-6, top-2, zig-5, sluh-7, zfp-2, lin-37, mdt-19, D2030.3, gldi-7, dlg-1, hel-1, cdt-1, hpx-2, mrpl-2, pign-1,
epn-1, sqst-5, lam-3, ndub-3, rab-7, hsp-6, his-54, gpd-4, klp-15, let-70, nduv-2, asb-2, sup-37, exos-4.1, inx-3, ptc-3, K07H8.9, cpr-9, Y17G7B.18, F58F6.5, F55F8.2, mlt-11, sop-2, rpl-35, soap-1,
mrpl-50, tre-5, ddx-23, xbp-1, mrps-17, T14B4.19, thoc-2, ampd-1, ran-4, let-711, rpb-7, smgl-2, elb-1, pbs-5, usp-39, npp-2, fath-1, gck-4, cytb-5.1, vha-14, nsun-1, snx-1, mlt-2, tag-267, bli-3,
mdt-8, spcs-2, rpl-14, top-1, mrpl-45, aps-1, T26G10.1, Y62E10A.24, T26A8.4, Y57A10A.27, Y48A6C.6, sco-1, wve-1, ntfc-1, pat-12, act-3, fasn-1, csr-1, rpl-13, frm-3, glb-12, ZK686.3, his-57, haps-1, W05F2.6,
rpn-13, lin-15B, pat-2, mrpl-48, F10E9.4, F44E5.1, popl-7, ndub-2, pqn-96, swsn-3, mdf-1, Y111B2A.12, fat-7, H06I04.3, aptf-4, mdt-6, wbp-4, T01C3.11, ZK686.2, arf-5, lpd-2, F20B6.1, F23B12.7, act-5, mrps-21,
tos-1, ctr-9, gfi-2, C47E12.2, Y75B8A.33, rpn-3, ser-3, ama-1, rpl-37A, enol-1, F11A10.5, oac-45, pacs-1, F54C9.9, rpl-10L, atp-5, rnp-3, goa-1, F36A2.7, gtf-2E2, Y65B4A.8, sar-1, aptf-2, act-1, mrpl-16,
F13C5.2, vars-1, chs-2, cox-6C, F38A1.8, F44G4.1, rog-1, rpl-38, rps-29, cacn-1, rps-5, tin-44, pafo-1, spd-2, F58B3.4, dcap-1, skr-9, dnj-10, npl-4.2, egg-5, W04B5.5, hmg-4, epg-4, saps-1, npp-20,
ubc-18, mars-1, fib-1, srh-28, slx-1, rps-23, hrpu-1, ril-1, F40F8.1, ept-1, C27A2.12, pro-1, crn-3, cpsf-3, fdps-1, let-522, rpl-21, alh-7, cyc-1, fat-6, mrps-23, rsl-24D1, C48E7.1, lon-1, his-3,
gss-1, rpl-31, egl-27, rfp-1, bli-4, mrps-34, hsp-90, C37C3.2, ceh-32, tba-2, lpr-5, Y48B6A.13, R144.11, vha-20, pmt-1, F23H11.5, lin-26, eef-1A.2, skr-8, mdt-26, Y38A10A.2, rnf-113, mrps-35, sftb-1, Y77E11A.7,
Y45F10D.7, mrps-5, let-858, F16B4.5, let-418, lin-52, tba-4, pax-3, sftb-2, mrpl-12, his-63, cash-1, eas-1, R02F2.10, let-607, algn-8, sdc-2, lrp-1, eif-4A3, nprt-1, sdha-2, moa-2, eat-2, sacy-1, prp-8,
lact-9, hsf-1, his-55, R02F2.6, pqn-92, dap-3, pat-4, srd-42, hpo-19, gpd-2, C53H9.2, dnj-22, qars-1, bec-1, ima-3, nol-14, C50F4.6, ddx-15, skpo-3, D2096.6, tnc-2, dve-1, egl-30, feh-1, maoc-1,
mapk-15, ric-3, wah-1, gldi-11, cdk-2, F26E4.4, mrps-33, hpo-8, sor-1, rps-16, rps-27, tmem-131, rpl-24, lon-2, ego-2, noah-2, F37C12.14, sel-9, snr-1, rps-3, egl-45, C25H3.7, hrpa-1, T23D8.3, rpl-37.2,
his-42, Y65B4BL.7, rml-4, rab-1, Y48A6C.4, nfs-1, cbp-2, acdh-4, ZK899.2, tol-1, lpr-3, rgr-1, rbm-28, aps-3, uaf-1, mex-5, ptc-1, bir-1, sptl-1, mrps-14, nhr-23, patr-1, K03B8.4, nekl-2, nobh-1,
C32F10.8, Y61A9LA.10, F26E4.7, his-8, W07E11.1, F52C6.3, sgo-1, lpd-8, T08B1.1, F54D12.4, mrpl-4, mog-7, rpc-2, T01B7.5, R53.4, sdha-1, pas-3, zipt-11, gex-3, nol-53, let-99, enpl-1, ifc-1, fars-1, gmd-2,
ifb-1, vgln-1, asd-2, flp-2, mrpl-54, his-34, mrpl-41, skr-1, F10E9.5, pas-5, rpl-10a, snrp-200, mcd-1, ptp-2, lin-23, hpo-9, nspb-3, ints-4, his-52, eif-3.B, let-716, pqn-80, spe-26, mec-14, unc-15,
ppat-1, nog-1, cct-5, arx-7, rbd-1, lin-36, skp-1, rnp-4, pdi-2, pyp-1, T28D9.16, jun-1, his-37, vab-10, cct-2, fah-1, rpl-27, set-3, F55F10.1, ZK265.7, mfsd-13.2, eif-2alpha, gbf-1, snf-10, aagr-3,
ttbk-7, wrn-1, cyb-2.2, ndab-1, dhcr-7, W02H5.2, F57B10.8, lir-1, ZK795.3, col-84, sod-3, ucr-1, lars-1, ufd-1, cct-8, pash-1, rps-12, smgl-1, symk-1, cox-5A, ifa-3, syf-1, rpb-3, his-2, crn-5,
xpo-1, Y39E4B.5, gpd-3, nspb-1, his-41, mdt-15, ani-1, ceh-13, cogc-4, ndub-7, ndab-2, ceh-92, tftc-3, apl-1, dpy-10, npp-11, F59E12.17, nuo-2, dre-1, pri-1, dkc-1, dlst-1, exo-3, hsp-16.41, str-245,
dnj-25, lelo-2, tbx-33, lnkn-1, mrpl-28, vps-34, mspn-1, utp-14, Y71F9B.6, eif-2beta, cye-1, npp-6, apg-1, lin-9, set-1, F31D4.2, ceh-34, cdc-48.3, ubl-5, pas-6, mcm-2, E02D9.1, mrps-2, msh-5, lipt-1,
rfc-1, gkow-1, qua-1, rpac-40, F15D4.4, mrpl-17, atg-18, rps-17, mrps-18C, nhr-61, F09E5.11, myo-3, atad-3, rpn-8, let-60, srxa-1, yars-2, snap-29, ndua-5, klp-16, ZK856.11, Y37D8A.19, glr-2, arx-5, mrps-10,
arl-5, rpl-26, rpl-5, dnj-29, ptr-4, eps-8, ncbp-1, Y25C1A.13, rpl-22, tlf-1, rpsa-1, rbm-39, algn-11, stn-1, dut-1, rpl-28, pha-1, F56D2.2, myrf-1, mrpl-47, fars-3, his-21, ints-5, cogc-3, repo-1,
C05C12.1, tsr-2, cct-1, set-23, cchl-1, attf-6, F23H12.5, mrpl-42, T04D3.5, rpl-11.1, C42C1.3, brf-1, rme-8, ril-2, pab-1, imp-2, his-15, his-39, clsp-1, icd-2, cox-4, subs-4, pcyt-2.1, rpc-25, srpa-68,
rsks-1, cir-1, abi-1, ndua-13, tir-1, pgm-2, sdz-30, eif-2Bbeta, mtcu-2, mup-4, arx-2, C05C8.5, Y39B6A.3, rsp-6, pbs-2, prp-4, myo-1, srxa-6, srw-44, rps-10, let-630, tufm-1, hsp-16.48, T24H7.8, vtip-1,
F09E10.5, col-154, ubc-6, vha-5, emg-1, gop-2, sec-61.G, stip-1, smz-1, T06E6.1, erfa-3, pfs-2, K09E4.1, mrpl-38, nmt-1, acr-6, vha-12, nduf-7, rpl-6, rbx-1, C16A3.6, F37B12.3, stt-3, cyh-1, hmgs-1,
ruvb-2, sdhd-1, ndk-1, aex-6, F49C12.11, hsp-60, gfrp-1, rpl-19, tbp-1, imb-3, mrg-1, rpl-7A, ints-7, nuo-1, nduf-2.2, mff-2, his-38, rtfo-1, lin-15A, Y53C10A.15, Y48G1C.8, rpl-8, Y19D10A.16, emb-5, rpl-39,
pfd-2, rps-27A, rpoa-49, hsp-16.1, eif-2Bgamma, tads-1, elc-1, M01F1.9, rpl-9, pro-3, cbp-3, odd-2, dcp-66, appg-1, gtl-1, aspm-1, sec-12, nxt-1, ddx-27, blmp-1, mrpl-30, rrp-1, K06A4.6, Y27F2A.11, tcer-1,
Y37D8A.16, lpd-7, taf-1, fbxb-41, mlt-7, nstp-3, dhs-28, trhr-1, sftd-3, cox-7C, vps-11, ubq-1, stc-1, hil-6, pho-1, dpy-5, sig-7, rps-28, ifg-1, fahd-1, sec-8, lpin-1, ntl-3, pbs-7, nifk-1,
bet-1, gpx-1, hpo-31, adsl-1, his-11

Set: larval arrest WBPhenotype:0000059
